PMC2820477__F2
Homo sapiens, Harmonizome dataset PFOCR Pathway Figure Associations 2024

Scheme of known Wnt pathways (Pathway Figure Optical Character Recognition, )

Study: PMC2820477
Link: https://pfocr.wikipathways.org/figures/PMC2820477__F2.html
Set type: pathway
Association: protein-pathway associations extracted from figures in published literature
Measurement: association by literature curation

Genes (9):
- APC (APC regulator of Wnt signaling pathway)
- CDC42 (cell division cycle 42)
- LRP5 (LDL receptor related protein 5)
- LRP6 (LDL receptor related protein 6)
- RHOA (ras homolog family member A)
- RHOB (ras homolog family member B)
- ROR2 (ROR family WNT receptor 2)
- RYK (receptor like tyrosine kinase)
- VANGL2 (VANGL planar cell polarity protein 2)
